Transcription factor: TGIF2 (TGFB induced factor homeobox 2)
Species: Homo sapiens
Database: ChEA3 tissue library, colon
Content: genes co-expressed with the factor in samples of this tissue

Co-expressed genes (300):
HIP1, MAP6D1, FOXRED2, RAB29, ZNF815P, RCBTB1, FAHD2B, PKN1, ASXL1, NT5M, NONO, NAP1L1, TEX22, ZNF74, TMIE, PIP4K2B, CNP, NCKAP5L, AC125232.1, GID8, PLXNA1, C1orf216, EEF1A1, GTF2IP4, SLC7A6,
BCL7A, CASTOR3P, FYN, RPS7, ABCA3, RASL10B, KDM2B, RP11-694I15.7, FAM217B, EEF1G, WIPI2, GNAZ, IMPDH1, AIF1L, CKAP2, ZNF581, BICD2, TOMM34, CPNE1, RPA2, IPO7, CBFB, GDPD5, GTF2I, BRD7,
DDX50, AGBL5, AHCY, CDK5R1, RFXAP, KLHL22, SMKR1, RPS27A, ZNF890P, PATZ1, MSH2, PPT1, WDR54, CSE1L, ZNF48, RPS25, SNX10, PACC1, XRN2, INHA, ZFP1, CDCA4, CBX2, PCMTD2, TGFBRAP1,
UAP1L1, ALKBH4, RPS4X, AC000095.9, STARD3NL, SLC2A6, CUL1, ATP11A, CENPA, RPL19, RPL12, SMARCD1, AK3P3, TEAD4, RNF187, XXYLT1, AL589743.1, YTHDF1, RP11-815J4.7, NEU3, DDX27, HOXC13, FYTTD1, VN1R108P, RPL7A,
YEATS2, CHST14, HNRNPA1L2, ATP6V1E2, CAMSAP1, ZBTB12, SPTBN2, MAD2L2, KIAA1549, EEF2, SND1, WDCP, SLC1A5, GMEB2, BMAL2, OSBPL3, EDAR, ZNF286A, TIFA, TPD52L1, MTA1, RPS3, FTSJ1, LL0XNC01-221F2.2, MTMR1,
FAM89A, RPL4, TKT, NDE1, ZC3H11B, ESYT1, TMED8, ZBED10P, AP1S2, RP11-424C20.2, QSOX2, RP11-577H5.5, TMEM170B, AIP, HABP4, OPRL1, E2F1, RECQL, RPL37, SP4, C4orf46, DLGAP5, PHTF2, JADE3, HSD17B1P1,
SHMT2, PFKM, SCML2, PHTF1, GMPS, FKBP10, FBXO44, PHKA1, MIR1915HG, LIMK1, THAP11, DLX1, HEXIM2, STMN1, RP11-73M18.2, CMTR1, CTA-313A17.3, STOX1, ATP11C, TCF3, LYRM1, MTA2, SKAP1, PTDSS1, CCT6A,
EIF3F, PTK7, NIN, USP13, BOD1, PARP1, METTL9, XPO5, GNMT, EFTUD2, TCFL5, APMAP, UBA2, TXNRD3, CHST11, CKAP5, DUSP9, PLCG1, TFAM, DDX21, RPS19, CCNB1IP1, KCNJ11, VMA21, ABTB3,
RP11-496I2.5, DBF4, ARL4C, GTF2IRD1, SMARCD3, PFN2, CDCA7L, CBX8, LRP8, NEMP1, SCRN1, STAG3L4, RPUSD4, EIF3D, SUSD4, PHF13, LMBR1, BLMH, ASNSD1, BAZ1B, RP11-85G20.2, PLEKHA8, DGAT2, UBTD1, BRF1,
RFC1, SLC35B4, NAP1L4, AC073850.6, GNA12, RPL36A, TSPEAR, NKAPD1, RGS9BP, CYTH3, RPS24, RP11-723O4.6, KIF11, RRP1B, TSPAN33, CTC-471F3.5, NUP160, BMP7, CBX3, CCDC187, PTPRU, AXIN2, MTPN, SSB, AAR2,
PTDSS2, SNN, PPP2R3B, EXTL3, MRGBP, PCGF6, NSMCE3, ALKBH5, FBXO17, B3GALT6, EPHB4, EEF1B2, NUP133, CCT4, TOPBP1, JAG2, AC012358.4, EIF3E, NEK9, DVL2, OXR1, NCAPD2, IPO5, FANCE, M6PR,
THAP12, USP1, LRRC61, HIC2, KIF4A, RPL6, UIMC1, TP53RK, SNW1, ERCC3, TNFRSF19, WDR5, TBC1D16, ZNF146, CTD-2021K4.1, KYAT1, SLBP, RPS10, NAB2, RFC2, PGBD1, ODAD4, SRRD, DBIL5P, RPL15
